microRNA set: GO0007492 endoderm development
Species: Homo sapiens
Database: miEAA, miRWalk GO mature

microRNAs (56):
- hsa-let-7f-5p
- hsa-miR-1-3p
- hsa-miR-106a-5p
- hsa-miR-10a-5p
- hsa-miR-10b-5p
- hsa-miR-122-5p
- hsa-miR-124-3p
- hsa-miR-130a-3p
- hsa-miR-130b-3p
- hsa-miR-132-3p
- hsa-miR-142-3p
- hsa-miR-146a-5p
- hsa-miR-155-5p
- hsa-miR-16-5p
- hsa-miR-17-5p
- hsa-miR-181a-5p
- hsa-miR-182-5p
- hsa-miR-186-5p
- hsa-miR-18a-5p
- hsa-miR-18b-5p
- hsa-miR-193b-3p
- hsa-miR-199a-5p
- hsa-miR-19a-3p
- hsa-miR-19b-3p
- hsa-miR-200a-3p
- hsa-miR-200b-3p
- hsa-miR-205-5p
- hsa-miR-20a-5p
- hsa-miR-21-5p
- hsa-miR-221-3p
- hsa-miR-224-5p
- hsa-miR-24-3p
- hsa-miR-26a-5p
- hsa-miR-29c-3p
- hsa-miR-301a-3p
- hsa-miR-30a-5p
- hsa-miR-320a-3p
- hsa-miR-320b
- hsa-miR-324-3p
- hsa-miR-324-5p
- hsa-miR-335-5p
- hsa-miR-33a-5p
- hsa-miR-34a-5p
- hsa-miR-375-3p
- hsa-miR-378a-5p
- hsa-miR-454-3p
- hsa-miR-483-3p
- hsa-miR-484
- hsa-miR-633
- hsa-miR-652-3p
- hsa-miR-7-5p
- hsa-miR-744-5p
- hsa-miR-9-5p
- hsa-miR-92a-3p
- hsa-miR-93-5p
- hsa-miR-98-5p
